# PITX2 (paired like homeodomain 2)

Organism: Homo sapiens
Source: ChEA3 tissue library, lymphatic
Content: genes co-expressed with the factor in samples of this tissue

Co-expressed genes (299):
SP6, CST6, PTPRR, GUCA2A, SOX14, RP11-84C10.1, FAHD2P1, GPR15LG, CRH, FREM2, SLC39A2, CTC-339O9.2, RP11-601H16.1, RP11-959I15.1, HAVCR1, SCNN1G, VSIG2, KRT20, CTD-2269E23.3, DLGAP1, DHRS2, FZD5, AL022344.2, CYCSP6, HOXA13,
S100G, ACE2, AP000705.6, DPRX, PRLR, RP11-138C24.2, PLA2G2F, TDRD1, RP11-42L13.3, CYP2J2, PCDH10, MAGEA5P, PSORS1C2, ASIC5, AC008132.14, PPARG, ADGRF4, ACER2, UPK1B, RP11-100E13.3, PSCA, CYP4Z2P, CHIAP3, AC091492.2, RP3-377O6.2,
MYCL, PADI3, HMGCS2, HYAL6P, RP11-536C10.26, C7orf33, SACK1B, TOX3, RP11-643A5.1, ZNF486, ZNF619P1, ELF5, ANGPT4, RP11-557C9.1, TRIM33, MBNL3, NIPA2P2, FERMT1, ATG3P1, ISM2, AMOT, NOP56P2, CHCHD3P2, SKP2, SEPTIN8,
CTD-2138O14.1, RP4-591B8.3, NBPF22P, GRHL1, FSCB, EDA2R, CEACAMP5, RP11-407N17.3, RP11-30B1.1, RP11-42L13.2, LIPG, RP11-143H17.1, RP11-184J23.2, RPL7L1P2, VGLL1, RP11-108N13.1, CTD-2299E8.1, NFYAP1, NEBL, BMP3, IGFBP3, GFPT1, NF1P11, DNMT3B, ACOX1,
ADAM10, FAM8A4P, TOMM34, NPPB, NIPAL1, SLC38A4, RP11-56H7.2, PKHD1, CFAP47, CTC-559E9.13, DENND4C, UPK3A, BNIP3P24, IGSF3, TMEM229A, NHLH2, GRHL3, ATP12A, NECTIN4, FNDC3B, RP11-472F14.4, SPAM1, PLEKHG6, RP11-98E6.1, NF1P4,
SOWAHB, PTPRM, MAGEA8, SLC7A15P, MDFI, KCNK5, RP11-288C17.1, RP11-288C17.3, PKD1L1, CERS3, NET1, KRT80, HSPD1P6, RP5-862P8.2, FMO9P, SLC30A2, NEK2P2, RP13-157F18.2, SLC11A2, F11R, TRHDE, GLDC, AL050303.11, CHIA, CTD-2542C24.14,
ITGB1, AC009310.1, AC024067.1, FXYD3, CTB-167G5.6, RP11-1217F2.22, HSD3B1, RPL36AP41, NECTIN1, HMGB1P16, QSER1, FLRT3, SYTL5, SPINT1, MAN1A2, OR7E4P, TMEM45B, CD24, PTPN21, RDX, GALNT1, UXS1, PPM1H, ANO6, HCAR1,
MED15P1, MIA2, CTD-2269E23.2, CCNYL2, STS, EIF2S2, LINGO1, LRRC19, CDCA4P4, CIMAP3, SOWAHC, DNAJC3, OLR1, DSCR4, RP5-1173P7.1, AMMECR1LP1, CGN, R3HDM2P1, ZNF732, AP001425.14, CDH1, SYT16, GPR78, MRPL57P1, ITGB6,
PEX13, TMEM97, TRAM1, RPL7P29, MTND1P21, TNFRSF21, EPAS1, ENTPD5, SMARCA1, EVPL, SUSD1, AC005229.5, ATP7B, GRIN2D, ELF3, AXDND1, ERBB3, RPL31P20, CXADR, OR7E62P, MORF4L1P7, RPS20P23, SLC52A3, CD46, BNIP3P16,
RP11-466H18.1, NHERF4, GATM, CTD-2533G20.1, GABRE, RP11-614F17.1, LSP1P3, RP11-611O2.6, PGCKA1, AL109923.1, BCAR1P1, RP11-334A14.2, MRGPRX1, MRPL50P2, TFRC, ARF1P3, E2F6P2, AC000041.8, AC008427.2, NPY4R2, POSTN, STAU1, FDX1P1, CHCHD4P4, C1QTNF3,
TUFT1, KDELR1, UGGT2, AC023283.1, EEA1, GUSBP12, REN, ZDHHC3, TASOR2, MCFD2, DDAH1, MDM2, TINAGL1, IGF2BP3, AC104451.2, RPL36AP55, OR7E39P, ITGAV, HSPE1P11, UNC13C, ACSL4, RP11-777B9.5, HHIP, HMGN2P6, SLC5A3,
PPP1R3C, PLS1, UPK3B, CCNYL1, COX6A1P2, ANKRD26P1, SNCB, BICDL2, GLCE, PM20D1, SLC23A2, SUMO2P2, SNRPEP4, ADGRA3, ATP6V1G3, NLGN4Y, MKRN5P, RP11-212D19.4, BCAR1P2, ZNF91, PPP6R3, PSMD12P1, FGFR3, PTPN20CP
